Organism: Caenorhabditis elegans
Source: WormEnrichr library GO Biological Process GeneRIF
Set type: genes linked to the term through PubMed papers that mention both

Genes (87):
lin-41, cyl-1, cacn-1, oma-2, gld-2, egg-5, tra-1, coh-4, puf-7, daf-2, puf-6, mpk-1, fshr-1, rbx-2, larp-1, asfl-1, alg-3, csr-1, cyn-4, gld-3, wdr-5.1, ifg-1, fbf-1, tiar-1, sek-1,
hif-1, ddx-23, ire-1, ife-1, C30F12.4, cdk-11.1, wapl-1, hsp-90, car-1, glh-1, mek-1, rnp-8, cpb-3, egg-4, vbh-1, oma-1, cul-2, fog-1, atx-2, mog-2, daz-1, alg-4, cul-5, sec-23, alg-5,
dpl-1, egl-1, lsd-1, pos-1, cdc-48.1, coh-3, acs-4, dhc-3, ani-1, daf-16, acl-6, puf-8, cgh-1, ifet-1, rbx-1, mep-1, brc-2, puf-5, dcr-1, ani-2, fbf-2, fem-3, mel-46, msh-5, cdk-11.2,
gld-1, him-19, fog-3, efl-1, glp-1, cki-2, abl-1, ife-2, age-1, fog-2, ccf-1, asb-1

Set: oogenesis (GO:0048477)
